negative regulation of endoplasmic reticulum stress-induced eIF2 alpha phosphorylation
Mus musculus, Gene Ontology annotations

Any process that stops, prevents or reduces the frequency, rate or extent of endoplasmic reticulum stress-induced eiF2alpha phosphorylation.

Identifier: GO:1903912
Synonyms: down regulation of eiF2alpha phosphorylation in response to endoplasmic reticulum stress; down regulation of eiF2alpha phosphorylation in response to ER stress; down regulation of regulation of translation initiation by eiF2alpha phosphorylation in response to endoplasmic reticulum stress; down-regulation of eiF2alpha phosphorylation in response to endoplasmic reticulum stress; down-regulation of eiF2alpha phosphorylation in response to ER stress; down-regulation of regulation of translation initiation by eiF2alpha phosphorylation in response to endoplasmic reticulum stress
Parent terms: is a negative regulation of protein phosphorylation; is a regulation of translational initiation
Regulates: negatively regulates eiF2alpha phosphorylation in response to endoplasmic reticulum stress
Aspect: biological process
Evidence codes: IDA direct assay; IMP mutant phenotype

Genes annotated directly (2):
- Dnajc3 (DnaJ heat shock protein family (Hsp40) member C3): involved in, IDA PMID:25329545
- Tmed2 (transmembrane p24 trafficking protein 2): acts upstream of or within, IMP (occurs in liver) PMID:28797121
